microRNA set: INMT
Species: Homo sapiens
Database: miEAA, miRTarBase mature

microRNAs (62):
- hsa-miR-1226-3p
- hsa-miR-1273h-5p
- hsa-miR-1293
- hsa-miR-149-3p
- hsa-miR-24-3p
- hsa-miR-3064-5p
- hsa-miR-30b-3p
- hsa-miR-30c-1-3p
- hsa-miR-30c-2-3p
- hsa-miR-3122
- hsa-miR-3165
- hsa-miR-331-3p
- hsa-miR-363-5p
- hsa-miR-3652
- hsa-miR-3689a-3p
- hsa-miR-3689b-3p
- hsa-miR-3689c
- hsa-miR-383-3p
- hsa-miR-3913-5p
- hsa-miR-4284
- hsa-miR-4430
- hsa-miR-4433a-3p
- hsa-miR-4466
- hsa-miR-4483
- hsa-miR-4486
- hsa-miR-4505
- hsa-miR-450a-1-3p
- hsa-miR-4728-5p
- hsa-miR-4733-3p
- hsa-miR-4746-3p
- hsa-miR-4761-5p
- hsa-miR-4768-3p
- hsa-miR-550b-3p
- hsa-miR-5589-5p
- hsa-miR-5787
- hsa-miR-6504-5p
- hsa-miR-6513-5p
- hsa-miR-6741-5p
- hsa-miR-6745
- hsa-miR-6748-5p
- hsa-miR-675-5p
- hsa-miR-6756-5p
- hsa-miR-6766-5p
- hsa-miR-6769a-5p
- hsa-miR-6769b-5p
- hsa-miR-6776-5p
- hsa-miR-6779-5p
- hsa-miR-6780a-5p
- hsa-miR-6785-5p
- hsa-miR-6788-5p
- hsa-miR-6799-5p
- hsa-miR-6817-3p
- hsa-miR-6822-3p
- hsa-miR-6842-3p
- hsa-miR-6873-3p
- hsa-miR-6883-5p
- hsa-miR-7106-5p
- hsa-miR-7110-3p
- hsa-miR-760
- hsa-miR-7977
- hsa-miR-8057
- hsa-miR-887-5p
